orofacial cleft 8
Rattus norvegicus, Rat Genome Database disease ontology annotations

An orofacial cleft that has material basis in heterozygous mutation in the TP63 gene on chromosome 3q28.

Identifier: DOID:0080401
Parent terms: is a orofacial cleft
Evidence codes: ISO sequence orthology

Genes annotated directly (1):
- Tp63 (tumor protein p63): ISO from OMIM; ISO from ClinVar PMID:10535733
